porphyrin-containing compound catabolic process (GO:0006787)
Homo sapiens, miEAA, GO Annotations indirect mature

microRNAs (3):
hsa-miR-10b-5p, hsa-miR-222-3p, hsa-miR-92b-3p
